# CHEMBL3590405

Organism: Homo sapiens
Source: Probes & Drugs

Targets (14):
- ATAD2 (ATPase family AAA domain containing 2): biochemical pActivity 7.2; cellular pActivity 8.1
- ATAD2B (ATPase family AAA domain containing 2B): biochemical pActivity 6.78
- BAZ2A (bromodomain adjacent to zinc finger domain 2A): cellular pActivity 5.4
- BAZ2B (bromodomain adjacent to zinc finger domain 2B): cellular pActivity 5.1
- BRD2 (bromodomain containing 2): cellular pActivity 6.2
- BRD3 (bromodomain containing 3): cellular pActivity 6.0
- BRD4 (bromodomain containing 4): biochemical pActivity 5.4; cellular pActivity 5.9
- BRD7 (bromodomain containing 7): cellular pActivity 5.5
- BRD8 (bromodomain containing 8): cellular pActivity 5.1
- BRD9 (bromodomain containing 9): cellular pActivity 5.9
- BRDT (bromodomain testis associated): cellular pActivity 5.7
- BRPF1 (bromodomain and PHD finger containing 1): cellular pActivity 4.6
- PBRM1 (polybromo 1): cellular pActivity 5.6
- TAF1 (TATA-box binding protein associated factor 1): cellular pActivity 5.8
